# MutSbeta complex

Organism: Canis lupus familiaris
Source: Gene Ontology annotations
Aspect: cellular component
Evidence codes: IEA electronic annotation

A heterodimer involved in binding to and correcting insertion/deletion mutations. In human the complex consists of two subunits, MSH2 and MSH3.

Genes annotated directly (2):
- MSH3 (mutS homolog 3): part of, IEA
- MSH2 (mutS homolog 2): part of, IEA

Identifier: GO:0032302
Synonyms: MSH2/MSH3 complex
Parent terms: is a mismatch repair complex; is a nuclear protein-containing complex
